dental enamel hypoplasia
Xenopus tropicalis, Alliance of Genome Resources disease annotations

An acquired or hereditary condition due to deficiency in the formation of tooth enamel (AMELOGENESIS). It is usually characterized by defective, thin, or malformed DENTAL ENAMEL. Risk factors for enamel hypoplasia include gene mutations, nutritional deficiencies, diseases, and environmental factors.

Identifier: DOID:693
Synonyms: enamel ageneses; Enamel Agenesis; Enamel Hypoplasia; Enamel Hypoplasias; Hypoplastic Enamel; molar incisor hypomineralization
Parent terms: is a teeth hard tissue disease; is a Tooth Abnormalities
Child terms with annotated genes: trichodontoosseous syndrome (1); amelogenesis imperfecta (37)
Evidence codes: IEA electronic annotation

Associated genes (1):
- cftr (cystic fibrosis transmembrane conductance regulator): implicated via orthology, IEA based on Cftr (Rno)

Further genes annotated to more specific terms (37):
- grin1 (glutamate ionotropic receptor NMDA type subunit 1)
- lamb3 (laminin subunit beta 3)
- sp6 (Sp6 transcription factor)
- amelx (amelogenin X-linked)
- dlx3 (distal-less homeobox 3)
- fam20a (family with sequence similarity 20 member A)
- wdr72 (WD repeat domain 72)
- ltbp3 (latent transforming growth factor beta binding protein 3)
- slc17a7 (solute carrier family 17 (vesicular glutamate transporter), member 7)
- glra1 (glycine receptor alpha 1)
- idh3g (isocitrate dehydrogenase (NAD(+)) 3 gamma)
- acp4 (acid phosphatase 4)
- pex1 (peroxisomal biogenesis factor 1)
- grin2a (glutamate receptor, ionotropic, N-methyl D-aspartate 2A)
- cnnm4 (cyclin and CBS domain divalent metal cation transport mediator 4)
- mmp20 (matrix metallopeptidase 20)
- grin2d (glutamate receptor, ionotropic, N-methyl D-aspartate 2D)
- slc24a4 (solute carrier family 24 member 4)
- gpr68 (G protein-coupled receptor 68)
- slc17a8 (solute carrier family 17 (vesicular glutamate transporter), member 8)
- slc10a7 (solute carrier family 10 member 7)
- glra3 (glycine receptor alpha 3)
- grin2c (glutamate receptor, ionotropic, N-methyl D-aspartate 2C)
- ambn (ameloblastin)
- sack1h (scaffolding CK1 anchoring protein H)
- glrb (glycine receptor beta)
- glra2 (glycine receptor alpha 2)
- itgb6 (integrin subunit beta 6)
- fam20c (family with sequence similarity 20 member C)
- slc13a2 (solute carrier family 13 member 2)
- slc13a5 (solute carrier family 13 member 5)
- fam20a.2 (family with sequence similarity 20 member A gene 2)
- slc17a6 (solute carrier family 17 member 6)
- grin2b (glutamate receptor, ionotropic, N-methyl D-aspartate 2B)
- enam (enamelin)
- rogdi (rogdi homolog)
- LOC101733637 (ovarian cancer G-protein coupled receptor 1)
